GO0008331 high voltage gated calcium channel activity
Homo sapiens, miEAA, miRWalk GO mature

microRNAs (3):
hsa-miR-16-5p, hsa-miR-186-5p, hsa-miR-26b-5p
